Gene set: SOX9 25088423 ChIP-ChIP EMBRYONIC GONADS Mouse
Species: Mus musculus
Database: Enrichr library ChEA 2022
Study: PMID:25088423
Set type: target genes near binding peaks of a transcription factor in ChIP experiments
Resource: https://maayanlab.cloud/chea3/

Genes (1619):
Aanat, Aars2, Aarsd1, Aatf, Aatk, Abcc1, Abcd1, Ablim1, Ablim2, Ablim3, Abr, Acaa2, Acad11, Acan, Acbd4, Ache, Acot11, Acox3, Acrbp, Actb, Actn1, Actrt2, Acvr1c, Acvrl1, Acyp2,
Adam15, Adam2, Adamts10, Adamts16, Adamts2, Adamts20, Adamtsl2, Adcy1, Adcy7, Adcyap1r1, Adprhl1, Adra2c, Afap1l2, Agbl3, Agt, Ahdc1, Aifm2, Aifm3, Ak1, Ak3, Akap1, Akt2, Aldh3b1, Aldoa, Alg1,
Alk, Alkbh7, Allc, Alx1, Amdhd2, Amfr, Amigo3, Amotl2, Anapc2, Angpt4, Ankrd10, Ankrd24, Ankrd39, Ankrd6, Ankzf1, Anxa6, Ap1s2, Ap3b2, Ap4m1, Ap4s1, Apex1, Apoa4, Apoc2, Apoc3, Apoc4,
Apom, Aqp11, Aqp2, Aqp6, Aqp7, Aqp9, Arfgap3, Arhgap10, Arhgap26, Arhgap27, Arhgap6, Arhgap8, Arhgef10l, Arhgef6, Arih1, Arnt2, Arpc5, Arrdc1, Arrdc4, Art4, Arx, Asb1, Asb16, Asb3, Asph,
Asphd2, Astn2, Atf7, Atg2a, Atoh8, Atp1a3, Atp1b4, Atp2b2, Atp4b, Atp6v0b, Atp6v1g2, Atp7a, Atp8a2, Atp9b, Atrn, Aup1, Avil, Avpr2, Azi2, B3gnt3, B4galnt3, B4galt2, Bad, Bag3, Bahcc1,
Baiap2, Bambi, Banp, Bard1, Bbx, Bcat1, Bcl9l, Bcor, Bcorl1, Bgn, Birc3, Blcap, Bloc1s1, Blvrb, Bmp4, Bmp7, Bnc2, Bnip1, Bnip3, Bnip3l, Bpi, Brap, Brcc3, Brd2, Brd9,
Brms1, Bscl2, Bsnd, Btbd10, C1qa, C1qc, C1ql4, Cacna1c, Cacna2d4, Cacnb1, Cacnb3, Cacng1, Cad, Cadm2, Cadm4, Calcoco1, Calm1, Camk2a, Camk2d, Cant1, Canx, Capg, Capn1, Capn10, Capn5,
Capn6, Capn9, Card14, Carf, Casp8, Cast, Cav2, Cbx5, Ccdc102a, Ccdc28b, Ccdc38, Ccdc40, Ccdc59, Ccdc9, Cchcr1, Ccnd1, Ccnd2, Ccnf, Ccr6, Cct6a, Cd163, Cd248, Cd300lb, Cd3d, Cd5,
Cd7, Cd72, Cd99l2, Cdc42ep4, Cdc42se2, Cdc73, Cdca5, Cdh15, Cdh16, Cdh23, Cdk10, Cdk2ap2, Cdkn1c, Cdkn2b, Cdt1, Celsr2, Cenph, Cenpt, Cep55, Cfi, Cfl2, Cftr, Chad, Chd9, Chga,
Chi3l1, Chrm4, Chrna4, Chrna7, Chrnb1, Chrng, Chuk, Cib2, Cic, Cimap1c, Cirbp, Ckap4, Clcn6, Cldn10, Cldn11, Cldn12, Cldn15, Cldn19, Cldn23, Cldn4, Cldn8, Clec14a, Clic3, Cln3, Cln6,
Clstn3, Cmklr1, Cmtm5, Cmtm8, Cnih2, Cnn2, Cnnm4, Cnot6l, Cnot8, Cntnap2, Coasy, Col11a2, Col12a1, Col13a1, Col14a1, Col1a2, Col24a1, Col2a1, Col4a3, Col5a3, Commd2, Comp, Cops7a, Copz2, Coro1a,
Coro1b, Cox19, Cpeb2, Cplx2, Cplx3, Cpne4, Cpne6, Cpne7, Cpt2, Crabp2, Creb3l3, Creld1, Creld2, Crip1, Crip2, Crocc, Crtc1, Cryab, Crybb3, Crygc, Csdc2, Csnk1d, Csnk1e, Csnk2b, Csrp2,
Cst3, Cstb, Ctdsp1, Ctdsp2, Ctdspl, Cth, Ctsd, Ctsf, Ctsk, Ctsl, Ctsw, Cttn, Cttnbp2nl, Ctxn1, Cuedc2, Cul4a, Cuta, Cxcl2, Cxcr3, Cyba, Cyfip2, Cyp11b2, Cyp1a1, Cyp1a2, Cyp1b1,
Cyp26b1, Cyp27b1, Cyp2s1, D2hgdh, Dab2ip, Dagla, Dapl1, Daxx, Dbndd1, Dbp, Dcp1b, Dctn1, Dctn5, Dcun1d1, Dcxr, Ddah1, Ddr1, Ddx20, Decr2, Dedd2, Def6, Dennd4b, Dgcr2, Dgkb, Dgkq,
Dgkz, Dhh, Dhx9, Dicer1, Dio1, Diras1, Dkk2, Dlgap1, Dap3, Dlgap4, Dll4, Dlx5, Dmpk, Dmrtc2, Dmtf1, Dmwd, Dnaaf19, Dnajb8, Dnajc12, Dnajc14, Dnajc4, Dnase1l2, Dnm3, Dnmt1, Dnpep,
Dock4, Dok7, Dpagt1, Dph2, Dph5, Dpm3, Dpp6, Dpt, Dpyd, Dsc2, Dsg2, Dtx4, Dus1l, Dus3l, Dusp12, DUSP13, Dusp28, Dusp6, Dync1li1, Dync2li1, Dyrk2, Rho, Ece1, Ecel1, Echdc2,
Echs1, Eef2k, Efemp2, Efhd2, Efna1, Efna2, Efnb3, Efs, Egfl7, Egfr, Ehf, Ehhadh, Lbp, Eid3, Eif2ak2, Eif4h, Eif5a, Eif5b, Elavl4, Elf3, Elf4, Ell3, Elmo2, Emid1, Eml3, Emp3,
Enpp7, Entpd2, Epb41l1, Nbl1, Epb41l5, Epha4, Epha6, Ephb2, Ephb4, Ephx1, Ephx2, Epo, Erbb3, Ercc8, Ergic2, Espn, Esr2, Esrra, Etnk2, Evl, Exoc7, Exosc9, Ext2, F10, F12, Faf1,
Fancb, Fancd2, Fancg, Fasn, Fastk, Fat4, Fbln2, Fbn2, Fbp1, Fbxl15, Fbxl8, Fbxo2, Fbxo25, Fbxo36, Fbxo6, Fbxw5, Fcgrt, Fez2, Fgd6, Fgf1, Fgf11, Fgf13, Fgf20, Fgf21, Fgfbp3,
Fgfr1, Fgfr3, Figla, Fis1, Fjx1, Fkbp2, Fkbp3, Flt1, Flt3, Fmn1, Fnbp4, Fosl1, Foxa1, Foxa3, Foxc1, Foxd2, Foxe1, Foxf2, Foxh1, Foxi1, Foxj1, Foxl1, Foxl2, Foxn2, Foxp2,
Foxp3, Fsd2, Fstl4, Fto, Fut7, Fxr2, Fxyd4, Fxyd6, Fzd5, Fzd8, G3bp1, Gab3, Gabrd, Gal, Gale, Galk2, Galnt10, Galnt14, Galnt9, Galr3, Gata1, Gata6, Gatad2a, Gc, Gchfr,
Gdap1l1, Gdf7, Gdi2, Gfpt2, Ggta1, Ghitm, Gja3, Gjb4, Gjb5, Gk2, Gli3, Glp1r, Glrx3, Glt6d1, Cycs, Gmds, Gmppb, Gnal, Gnaz, Gnb3, Gng13, Gng2, Gng7, Golt1a, Gosr2,
Got1, Gp9, Gpbar1, Gpc4, Gpd1, Gpm6b, Gpr101, Gpr108, Gpr119, Gpr132, Gpr137b, Gpr139, Gpr146, Gpr158, Gpr20, Gpr35, Gprc5b, Gpsm1, Gpsm3, Gpx4, Grhpr, Grid2ip, Grin2a, Grin2c, Grin3b,
Grina, Grk1, Grpel1, Grpel2, Grwd1, Gsk3a, Gsk3b, Gss, Gtf3c1, Gtse1, Guca2a, Gypa, Gys1, Gzmm, Hand1, Hapln3, Hars2, Hcfc1, Hcfc1r1, Hdac11, Hdac5, Herpud1, Hes5, Hes7, Hexim1,
Hey2, Hgfac, Hipk1, Hmga1, Hmgb1, Hmgn2, Hmox1, Hnf4a, Homer2, Homer3, Hoxa5, Hoxa6, Hoxa9, Hoxb1, Hoxb2, Hoxc4, Hpn, Hrh3, Hrk, Hs1bp3, Hsd11b2, Hsd3b7, Hsf4, Hspa12a, Hspa4,
Hspa5, Hspb6, Hspb8, Hvcn1, Dap, Icam1, Icam4, Icam5, Id1, Id2, Idi1, Ier3, Ifit1, Ifna2, Igfals, Igfbp4, Igfbp5, Igsf1, Igsf11, Igsf21, Ik, Ikbkg, Il10ra, Il15ra, Il17b,
Il18bp, Il22ra1, Il25, Il2rg, Il3ra, Ilf3, Impa2, Impdh1, Inha, Inpp5b, Inpp5e, Iqcc, Irak4, Irx2, Irx5, Isca1, Iscu, Isg20, Islr2, Itga11, Itm2a, Itm2c, Izumo1, Jak3, Jakmip1,
Jmjd4, Josd2, Jph3, Kcna1, Kcna6, Kcnc3, Kcnd1, Kcnd2, Kcng4, Kcnh2, Kcnh3, Elk1, Kcnip3, Kcnj11, Kcnj5, Kcnk12, Kcnk15, Kcnk2, Kcnk9, Kcnmb1, Kctd5, Kdr, Keap1, Khdrbs3, Kif21b,
Kif2a, Kif3c, Kif5a, Kif9, Kirrel2, Kiss1r, Klhl26, Klhl5, Klk8, Klk9, Klrg1, Krabd3, Kremen1, Kremen2, Krt14, Krt17, Krt18, Krt222, Krt31, Krt79, Krt81, Krtcap2, Ky, Laptm4a, Lck,
Lcmt1, Lcn10, Lcn12, Lcn2, Lcn9, Lcorl, Lcp2, Ldb1, Ldhal6b, Dld, Ldlr, Lefty1, Lemd2, Lep, Lgr5, Lhx8, Lif, Lim2, Lin7b, Lingo1, Lipe, Tbx1, Lonp1, Lpin1, Lrp12,
Lrp4, Lrp5, Lrrc20, Lrrc24, Lrrc27, Lrrc40, Lrrc45, Lrrc59, Lrtm2, Lsamp, Lsp1, Lsr, Lss, Lta, Lta4h, Ltbp3, Ltv1, Lxn, Ly6g5b, Lyrm1, Lyzl6, Lztr1, Maf, Mafk, Magee2,
Mamdc2, Man2c1, Manea, Maob, Map2k2, Map2k7, Map3k2, Map3k3, Mapk4, Mapk8ip1, Mapk8ip2, Mapk8ip3, Mat2a, Matn2, Mbd6, Mbip, Mbnl3, Mccc2, Mcf2l, Mcm2, Mcoln2, Mcph1, Mdfi, Mdk, Mea1,
Mecr, Med1, Med12, Mef2a, Mef2b, Megf10, Mertk, Mex3a, Mex3d, Mfap2, Mfap4, Mfsd11, Mgat4b, Micall2, Midn, Mif4gd, Mipep, Mixl1, Mkx, Mlx, Mlycd, Mmp11, Mmrn2, Mnd1, Mgat1,
Mogat2, Morf4l1, Mospd1, Mospd3, Mpg, Mpped1, Mrgpre, Mrpl37, Mrpl4, Mrps14, Mrps15, Mrps34, Mrps9, Msh5, Mta2, Mta3, Mthfsd, Mtrf1l, Muc5b, Mvp, Mxd4, Mxra8, Myadm, Mybpc2, Mybpc3,
Mybph, Mybphl, Myef2, Myh7, Myl4, Myl6, Myl6b, Myo5a, Myo7a, Myom1, Nagpa, Nags, Nap1l4, Narf, Nat14, Nat8l, Ncaph2, Ncf1, Ncf4, Nck1, Ncln, Ncor2, Ndfip2, Ndrg1, Ndrg2,
Ndrg4, Ndufb3, Ndufc1, Ndufs1, Ndufs4, Nebl, Nefm, Nell1, Net1, Neu3, Neurog3, Nf1, Nfasc, Nfatc1, Nfil3, Nfkbie, Ngly1, Nherf2, Nhlrc1, Nif3l1, Nip7, Nipa1, Nipsnap3a, Nisch, Nkrf,
Nkx2-3, Nlrp3, Nme4, Nme6, Nol10, Arc, Nol3, Nol9, Nploc4, Npr3, Npy2r, Nr1d1, Nr1h3, Nr2f2, Nrip3, Nrk, Nrtn, Nsl1, Nsun2, Nt5dc3, Nt5e, Nthl1, Nucb1, Nucleolin, Nudcd2, Nudt1,
Nudt16l1, Nudt18, Nudt19, Nudt8, Nup153, Nup188, Nup43, Nup50, Nup62, Nup98, Nutf2, Nxf1, Nxnl1, Nxnl2, Nxph4, Odc1, Ogfr, Ogg1, Olfm1, Olr1, Ophn1, Oprk1, Optc, Orai1, Os9,
Osbp2, Osbpl10, Osm, Otop2, Otos, Otp, Otub2, Otud5, Otx1, Oxct1, P2ry4, P2ry6, P4ha2, Pa2g4, Pacsin1, Padi1, Padi3, Padi6, Paics, Pak3, Palm, Pank1, Pank4, Papolg, Paqr4,
Paqr8, Pawr, Pax4, Pax6, Pbx2, Pccb, Pcdh1, Pcdh18, Pcdh7, Pcdha11, Pcf11, Pcgf6, Pck2, Pcmt1, Pcolce, Pcp2, Pcyt1a, Pdcd2, Pdcd7, Pde4a, Pdgfb, Pdgfrb, Pdha1, Pdk2, Pdk3,
Pdk4, Pdlim2, Pdlim3, Pdlim4, Pdrg1, Pdx1, Pdxk, Pdzd7, Pef1, Peli3, Perp, Pex5, Pfkfb2, Pfkfb3, Pfn1, Pfn3, Pgbd5, Pggt1b, Pgpep1, Phf19, Phka2, Phkg2, Phospho1, Pi15, Pi16,
Pias2, Pigb, Pigm, Pigq, Pigz, Pik3r5, Pisd, Pitpna, Pitpnm1, Pitpnm3, Pitx2, Pja2, Pkn3, Pkp1, Pkp3, Plch2, Plcxd1, Plek2, Plekha2, Plekha6, Plekhf2, Pls3, Plscr2, Plscr3, Plxdc1,
Plxna3, Pnck, Pnkd, Pnma1, Pnmt, Pnoc, Pnpla1, Pnpla2, Podnl1, Podxl2, Pold4, Pole2, Poli, Polr1e, Polr2b, Pop7, Popdc1, Pou2f3, Pou3f1, Pou5f1, Ppara, Ppif, Ppil4, Ppp1ca, Ppp1r10,
Ppp1r12a, Ppp1r14b, Ppp1r14c, Ppp1r15b, Ppp1r1a, Ppp1r1b, Ppp1r3f, Ppp2ca, Ppp2r5b, Ppt2, Ppy, Prdx3, Prepl, Prkab1, Prkag1, Prkag3, Prkcd, Prkci, Prkdc, Prokr1, Prpf39, Prph, Prss23, Psma6, Psmc3ip,
Psmd14, Psmd5, Pspn, Ptf1a, Ptgds, Ptger2, Ptges2, Pgf, Ptgfr, Ptgfrn, Ptgis, Ptms, Ptp4a3, Ptprcap, Ptpre, Ptprr, Ptprt, Ptpru, Ptrh1, Pttg1ip, Pus7, Pxk, Pxn, Pycr1, Qrfp, Rab11fip5,
Rab18, Rab27a, Rab27b, Rab33b, Rab3a, Rab40b, Rab40c, Rab43, Rab4a, Rab5b, Rabgap1l, Racgap1, Rai14, Raly, Ramp2, Rangap1, Rapsn, Rarg, Rasa4, Rasal1, Rasgrp1, Rasip1, Rassf7, Rbl1, Rbl2,
Rbp1, Rbx1, Rcc2, Rccd1, Rcn3, Rcor1, Rcor3, Rdh11, Rdh5, Relb, Rell2, Repin1, Rexo2, Rffl, Rfx1, Rgs20, Rhbdf1, Rhbdl1, Rhof, Rhoj, Rhoq, Rhot1, Rhot2, Rims1, Rims3,
Rin1, Ring1, Rint1, Ripply3, Rln1, Rmi1, Rnf123, Rnf126, Rnf128, Rnf141, Rnf150, Rnf170, Rnf207, Rnmt, Rnpepl1, Rpain, Rpap1, Rpl13a, Rpl7a, Rpp40, Rprm, Rps11, Rps6ka1, Rps6ka2, Rps6ka3,
Rps6kb2, Rps6kl1, Rpusd1, Rrad, Rreb1, Rrp1, Rsad2, Rspry1, Rtp4, Rundc3b, Runx1t1, Rusc2, Ryr1, S100a16, Saa1, Sardh, Sbsn, Sc5d, Scg5, Scn3b, Scn5a, Scnn1a, Scrn2, Sctr, Scx,
Sdad1, Sdccag8, Sdf2l1, Sdk2, Sebox, Sec11c, Sec22c, Sec24b, Sec61a1, Sema3b, Sema6a, Sema6b, Senp2, Senp5, Serf2, Serpine2, Serping1, Sesn2, Sesn3, Setd5, Sez6l2, Sap130, Sf3b5, Sft2d2, Sgcd,
Sgpl1, Sh2b1, Sh2b2, Sh3bgrl2, Sh3bgrl3, Sh3bp1, Sh3bp2, Sh3pxd2b, Shd, Shkbp1, Shoc2, Sigirr, Sin3a, Sipa1, Sirpa, Sit1, Siva1, Six1, Six6, Ski, Slbp, Slc12a5, Slc12a6, Slc13a5, Slc16a11,
Slc16a3, Slc16a8, Slc19a2, Slc1a5, Slc22a12, Slc22a7, Slc22a8, Slc24a1, Slc24a2, Slc25a10, Slc25a14, Slc25a16, Slc25a26, Slc25a34, Slc25a39, Slc26a11, Slc29a1, Slc29a2, Slc2a1, Slc2a12, Slc30a1, Slc30a9, Slc31a1, Slc33a2, Slc34a2,
Slc35f1, Slc35f4, Slc35h1, Slc37a3, Slc39a3, Slc3a1, Slc43a2, Slc44a4, Slc4a4, Slc5a11, Slc6a1, Slc6a19, Slc6a3, Slc6a4, Slc6a6, Slc6a9, Slc7a2, Slc8a2, Slco5a1, Slit1, Smad4, Smarcc1, Smarcd2, Smc1a, Smg7,
Smndc1, Smox, Snai3, Snap25, Snap29, Snapc4, Snd1, Sntg2, Snx12, Snx19, Snx8, Soat1, Socs3, Socs4, Sod3, Sohlh2, Sorcs3, Sox15, Sox5, Sox6, Sox7, Sox8, Sp8, Spag5, Spag7,
Sparc, Speg, Spg21, Sphk1, Sphk2, Spin4, Spns1, Spock3, Spsb3, Spsb4, Src, Srd5a2, Srgn, Srp14, Srrm1, Ssh2, Ssr4, Sstr5, St6galnac3, St8sia3, St8sia4, St8sia6, Stbd1, Stim1, Stk10,
Stk11, Stoml3, Stub1, Stx12, Stx17, Stxbp6, Sufu, Sulf2, Sult4a1, Sumf1, Sumo3, Supt16, Surf2, Susd2, Svep1, Sync, Syncrip, Synj2, Sypl2, Syt1, Syt14, Syt2, Syt5, Syt8, Tac4,
Tacc2, Tacc3, Tacr1, Taf6l, Taf9, Tagln2, Taldo1, Tas1r3, Tbc1d14, Tbc1d15, Tbc1d24, Tbcb, Tbkbp1, Tbl2, Tbl3, Tbx10, Tbx18, Tbxa2r, Tcap, Tcf15, Tcf20, Tcf25, Tcf3, Tcf7, Tcp11,
Tead3, Tef, Tekt3, Terf1, Terf2ip, Tex22, Tgfa, Tgfbi, Th, Thbd, Thbs2, Thbs3, Thrsp, Thsd7b, Thyn1, Tiam1, Tigd3, Tigd5, Timm13, Tle6, Tlr2, Tlx1, Tm7sf2, Tmc6, Tmco1,
Tmed10, Tmeff2, Tmem106c, Tmem119, Tmem125, Tmem127, Tmem135, Tmem140, Tmem143, Tmem154, Tmem161b, Tmem175, Tmem176a, Tmem25, Tmem26, Tmem38a, Tmem41a, Tmem54, Tmem79, Tmem80, Tmem82, Tmem88, Tmem9, Tmub1, Tnf,
Tnfaip2, Tnfaip3, Tnfaip8l1, Tnfrsf12a, Tnfrsf13c, Tnfrsf25, Tnni1, Tnni2, Tnnt1, Top1mt, Top2b, Tor1a, Tpbg, Tpd52l2, Tpsb2, Tpsg1, Tpt1, Trafd1, Trappc2l, Trappc3, Trex1, Trhde, Trim14, Trim17, Trim25,
Trim3, Trim45, Trim65, Trim69, Trim75, Triobp, Trip6, Trpa1, Trpc4, Trpm2, Trpt1, Trpv1, Tsc22d3, Tsc22d4, Tspan10, Tspan11, Tspan2, Tspan3, Tspan32, Tspan6, Tspyl2, Tspyl4, Tsr1, Tssc4, Tssk2,
Tssk3, Ttc5, Ttyh3, Tubal3, Tubb2a, Twsg1, Txlna, Txndc17, Tyro3, U2af2, Ubac1, Ubb, Ube2h, Ube2l6, Ube2z, Uba52, Ubl3, Ubl4b, Ubl5, Ubn1, Uckl1, Unc13a, Unc93b1, Upk1a, Uroc1,
Ush1c, Usp9x, Uspl1, Vamp5, Vangl2, Vcl, Vegfb, Vgf, Vgll2, Vill, Vkorc1l1, Vldlr, Vps13a, Vps25, Vps33b, Vstm2l, Vsx2, Vwf, Wasf3, Wbp1, Wdr24, Wdr72, Wdr74, Wdr75, Wdr91,
Wdsub1, Wee1, Wfdc1, Wfikkn2, Wif1, Wnk4, Wnt2, Wnt2b, Wnt7b, Wt1, Wtip, Wwc1, Xab2, Xkr8, Xpo6, Xpr1, Xylt1, Yipf3, Yrdc, Ywhag, Zbtb39, Zbtb41, Zbtb48, Zbtb7b, Zbtb9,
Zc3h3, Zcchc8, Zdhhc16, Zdhhc8, Zdhhc9, Zfp36l2, Zfp57, Zfp82, Zfyve16, Zfyve19, Zfyve21, Zfyve27, Zic5, Zmiz1, Zswim1
